Organism: Mus musculus
Source: miEAA, miRPathDB GO Molecular function mature

microRNAs (2):
mmu-miR-503-5p, mmu-miR-664-3p

microRNA set: nuclear receptor activity
